Organism: Saccharomyces cerevisiae
Source: YeastEnrichr library GO Biological Process 2018
Set type: genes annotated to a Gene Ontology biological process

Genes (9):
- DDP1 (polyphosphatase DDP1)
- GEP4 (phosphatidylglycerophosphatase)
- INM1 (inositol monophosphate 1-phosphatase INM1)
- INM2 (inositol monophosphate 1-phosphatase INM2)
- INP51 (phosphoinositide 5-phosphatase INP51)
- INP52 (phosphatidylinositol-3-/phosphoinositide 5-phosphatase INP52)
- INP53 (phosphatidylinositol-3-/phosphoinositide 5-phosphatase INP53)
- INP54 (phosphoinositide 5-phosphatase INP54)
- PHO13 (4-nitrophenylphosphatase)

Gene list: phosphorylated carbohydrate dephosphorylation (GO:0046838)
